Compound: PD233688
Species: Homo sapiens
Database: Probes & Drugs

Targets (4):
- SMN1 (survival of motor neuron 1, telomeric): biochemical pActivity 7.5
- LMNA (lamin A/C): biochemical pActivity 4.45
- RORC (RAR related orphan receptor C): biochemical pActivity 4.65
- KMT2A (lysine methyltransferase 2A): biochemical pActivity 4.05
